Set: negative regulation of protein localization to plasma membrane (GO:1903077)
Species: Drosophila melanogaster
Database: FlyEnrichr library GO Biological Process GeneRIF Predicted zscore
Set type: genes predicted for the term from their co-expression with genes already linked to it

Genes (43):
Abp1, asun, atms, borr, Bub3, Cbp80, Ced-12, cN-IIIB, Cpsf100, CSN6, csul, ebi, FLASH, fu, Gcn5, Gen, Git, Grip75, hay, HDAC1, HDAC3, Hel25E, hpo, JMJD6, Kap-alpha3,
lolal, lwr, M1BP, MRG15, mtTFB2, O-fut1, Panx, pea, pnut, Prp19, Prp40, smo, Snr1, Su(var)3-9, tgo, thoc5, Uba2, wls
